Aeromonas salmonicida subsp. salmonicida A449: curated Gene Ontology annotations
Source: UniProt-GOA
Evidence codes: ISS sequence or structural similarity

aspartic-type endopeptidase activity (molecular function, GO:0004190)
- tapD (Prepilin leader peptidase/N-methyltransferase): enables, ISS

glycerol kinase activity (molecular function, GO:0004370)
- glpK (Glycerol kinase): enables, ISS

protein homodimerization activity (molecular function, GO:0042803)
- hemF (Oxygen-dependent coproporphyrinogen-III oxidase): enables, ISS

transaldolase activity (molecular function, GO:0004801)
- tal (Transaldolase): enables, ISS

glycerol metabolic process (biological process, GO:0006071)
- glpK: involved in, ISS

plasma membrane (cellular component, GO:0005886)
- tapD: located in, ISS
